GABBR2
Homo sapiens, Harmonizome dataset Pathway Commons Protein-Protein Interactions

gamma-aminobutyric acid (GABA) B receptor, 2. The multi-pass membrane protein encoded by this gene belongs to the G-protein coupled receptor 3 family and GABA-B receptor subfamily. The GABA-B receptors inhibit neuronal activity through G protein-coupled second-messenger systems, which regulate the release of neurotransmitters, and the activity of ion channels and adenylyl cyclase. This receptor subunit forms an active heterodimeric complex with GABA-B receptor subunit 1, neither of which is effective on its own. Allelic variants of this gene have been associated with nicotine dependence.[provided by RefSeq, Jan 2010] (NCBI Entrez Gene Database, 9568)

Link: http://www.ncbi.nlm.nih.gov/gene/9568
Set type: interacting protein
Association: protein-protein associations from low-throughput or high-throughput protein-protein interaction data
Measurement: association by data aggregation

Genes (10):
GABBR1 HTR1A SH3GL3 GLP1R CERS2 ATF5 KCTD12 ATF4 TAMALIN NSF
